GO term: extracellular exosome biogenesis
Species: Sus scrofa
Database: Gene Ontology annotations
Description: The assembly and secretion of an extracellular exosome, a membrane-bounded vesicle that is released into the extracellular region by fusion of the limiting endosomal membrane of a multivesicular body with the plasma membrane.
Identifier: GO:0097734
Synonyms: exosome assembly or secretion; exosome biogenesis; exosome production
Parent terms: is a extracellular vesicle biogenesis
Child terms with annotated genes: extracellular exosome assembly (1); exosomal secretion (3)
Aspect: biological process
Evidence codes: IEA electronic annotation

Genes annotated directly (1):
- ATP13A2 (ATPase cation transporting 13A2): involved in, IEA

Further genes annotated to more specific terms (4):
- CD34 (CD34 molecule)
- COPS5 (COP9 signalosome subunit 5)
- RAB11A (RAB11A, member RAS oncogene family)
- RAB27A (RAB27A, member RAS oncogene family)
